Organism: Caenorhabditis elegans
Source: WormEnrichr library Coexpression Predicted GO Biological Process 2018
Set type: genes predicted for the term from their co-expression with genes already linked to it

Genes (200):
aat-3, ace-2, acr-8, acy-1, acy-3, aex-3, afd-1, ajm-1, alg-1, apa-2, apl-1, atf-2, atgp-1, B0198.3, bicd-1, blmp-1, bug-1, C14B9.2, cam-1, cbp-1, cdh-3, cdh-4, ced-11, cfi-1, chd-3,
che-12, che-3, clec-78, coh-1, col-76, col-99, crb-1, cst-2, daf-19, daf-3, daf-8, ddr-1, deb-1, dep-1, dgk-1, dlg-1, dre-1, dys-1, ebax-1, eef-1A.2, egl-10, egl-15, egl-19, egl-2, egl-30,
egl-44, egl-46, egl-8, elks-1, emb-9, epi-1, eps-8, exc-5, exc-7, F14B4.1, F43B10.1, F47G4.4, fmi-1, frm-2, frm-3, gap-1, gap-2, gbb-1, gck-4, gid-2, gldi-7, gpb-1, grdn-1, grh-1, hbl-1,
hda-4, hgap-2, hif-1, hlb-1, jac-1, jmjd-3.1, jph-1, kin-29, klc-2, kpc-1, lad-2, lam-1, lam-2, ldb-1, let-2, let-526, let-805, lgl-1, lin-14, lin-17, lin-2, lin-59, lrch-1, lrk-1, lrp-1,
lrp-2, madd-2, magi-1, mapk-15, mca-3, mig-10, mig-15, mig-6, mlk-1, mrp-1, myrf-2, nab-1, nid-1, nlg-1, nsy-1, pac-1, par-1, pat-2, pat-3, pezo-1, plc-1, plx-1, plx-2, pry-1, ptp-3,
ptrn-1, R09E10.5, rbc-1, rgl-1, rpm-1, rrc-1, sad-1, sax-3, sax-7, sdc-3, sec-16A.2, sel-2, sem-4, set-16, shn-1, slo-1, slt-1, sma-1, sma-9, snf-1, spc-1, src-1, ssl-1, stn-1, sup-37,
syd-1, syd-2, syg-1, syg-2, T04B8.5, tbc-11, ten-1, tln-1, tmc-1, toca-1, tol-1, tpa-1, tsp-14, ttx-1, tub-2, twk-11, uggt-1, uig-1, unc-10, unc-104, unc-112, unc-116, unc-13, unc-16, unc-2,
unc-33, unc-36, unc-41, unc-44, unc-5, unc-51, unc-52, unc-53, unc-6, unc-68, unc-70, unc-73, unc-79, unc-82, unc-83, vab-1, vab-10, vab-19, vps-50, Y67D8C.9, zag-1, ZC190.4, zfh-2, zfp-1, zoo-1

Gene set: negative regulation of axon extension involved in axon guidance (GO:0048843)
